Relations of Homo sapiens PCYT1B in curated interaction databases, through Pathway Commons

PCYT1B interacts with ACTA1 (BioGRID/HPRD) [PMID 11580270]; ACTA2 (BioGRID/HPRD) [PMID 11580270]; ACTB (BioGRID) [PMID 11580269]; APP (BioGRID) [PMID 21832049]; ECPAS (BioGRID) [PMID 20682791]; PAXIP1 (BioGRID) [PMID 21163940]; PCYT1A (IntAct/BioGRID) [PMID 32296183, 33961781]; TMEM43 (IntAct/BioGRID) [PMID 32296183]; TRIM67 (BioGRID) [PMID 36215168]; UBQLN2 (BioGRID) [PMID 30442662]; VKORC1L1 (IntAct/BioGRID) [PMID 32296183, 33961781].